Set: dorsal aorta morphogenesis (GO:0035912)
Species: Danio rerio
Database: FishEnrichr library GO Biological Process GeneRIF
Set type: genes linked to the term through PubMed papers that mention both

Genes (13):
- pdgfra (platelet-derived growth factor receptor, alpha polypeptide)
- vegfc (vascular endothelial growth factor c)
- wnt16 (wingless-type MMTV integration site family, member 16)
- LOC101885606 (uncharacterized LOC101885606)
- irf8 (interferon regulatory factor 8)
- pdgfrb (platelet-derived growth factor receptor, beta polypeptide)
- vegfaa (vascular endothelial growth factor Aa)
- aqp8a.1 (aquaporin 8a, tandem duplicate 1)
- sox7 (SRY-box transcription factor 7)
- rnf213a (ring finger protein 213a)
- spi1b (Spi-1 proto-oncogene b)
- gata2b (GATA binding protein 2b)
- rspo1 (R-spondin 1)
